Set: aminopeptidase activity (GO:0004177)
Species: Danio rerio
Database: FishEnrichr library GO Molecular Function 2018
Set type: genes annotated to a Gene Ontology molecular function

Genes (19):
ace anpepa anpepb.1 blmh dnpep dpp3 dpp7 enpep erap1a erap1b erap2 lnpep npepps prcp prss16 si:ch211-106j24 si:ch211-276a23 trhde zgc:110239
